Organism: Homo sapiens
Source: Harmonizome
Disease- or phenotype-causing gene mutations for heritable human diseases or phenotypes curated from biomedical publications

## hemophagocytic lymphohistiocytosis, familial, 1
Genes: FHL1

## deafness, autosomal dominant 10
Genes: EYA4

## surfactant metabolism dysfunction, pulmonary, 1
Genes: SFTPB

## lethal congenital contracture syndrome 1
Genes: GLE1

## bent bone dysplasia syndrome
Genes: FGFR2

## ectodermal dysplasia 9, hair/nail type
Genes: HOXC13

## night blindness, congenital stationary (incomplete), 2b, autosomal recessive
Genes: CABP4

## thiamine metabolism dysfunction syndrome 5 (episodic encephalopathy type)
Genes: TPK1

## epileptic encephalopathy, early infantile, 27
Genes: GRIN2B

## hay-wells syndrome
Ankyloblepharon-ectodermal defects-cleft lip/palate (AEC) syndrome is an ectodermal dysplasia syndrome (see this term) with defining features of ankyloblepharon filiforme adnatum (AFA), ectodermal abnormalities and a cleft lip and/or palate. (Orphanet Rare Disease Ontology, Orphanet_1071)
Genes: TP63

## ceroid lipofuscinosis, neuronal, 13, kufs type
Genes: CTSF

## [transferrin serum level qtl2]
Genes: HFE

## pituitary hormone deficiency, combined, 4
Genes: LHX4

## myopia 17
Genes: MYP17

## scid, autosomal recessive, t-negative/b-positive type
Genes: JAK3

## alpha-methylacyl-coa racemase deficiency
Congenital bile acid synthesis defect type 4 (BAS defect type 4) is an anomaly of bile acid synthesis (see this term) characterized by mild cholestatic liver disease, fat malabsorption and/or neurological disease. (Orphanet Rare Disease Ontology, Orphanet_79095)
Genes: AMACR

## digeorge syndrome/velocardiofacial syndrome complex-2
Genes: DGCR2

## heart block, nonprogressive
Genes: SCN5A

## leukemia, acute myeloid, therapy-related
Genes: SEPTIN9

## {hypertension, salt-sensitive essential, susceptibility to}
Genes: CYP3A5

## medullary thyroid carcinoma
A follicular thyroid carcinoma that has_material_basis_in parafollicular cells. (Human Disease Ontology, DOID_3973)
Genes: RET

## thrombocytopenia-absent radius syndrome
OMIM mapping confirmed by DO. [LS]. (Human Disease Ontology, DOID_14699)
Genes: RBM8A

## {celiac disease, susceptibility to, 13}
Genes: CELIAC13

## short qt syndrome 2
Genes: KCNQ1

## deafness, autosomal recessive 65
Genes: DFNB65

## atrial fibrillation, familial, 4
Genes: KCNE2

## medullary cystic kidney disease 2
Genes: UMOD

## ovarian dysgenesis 3
Genes: PSMC3IP

## {hirschsprung disease, susceptibility to, 9}
Genes: HSCR9

## mental retardation, autosomal recessive 25
Genes: MRT25


Collection: OMIM Gene-Disease Associations
